Organism: Homo sapiens
Source: miEAA, miRPathDB GO Biological process mature

microRNAs (9):
- hsa-miR-125a-5p
- hsa-miR-135a-5p
- hsa-miR-146a-5p
- hsa-miR-146b-5p
- hsa-miR-205-5p
- hsa-miR-29a-3p
- hsa-miR-29b-3p
- hsa-miR-33a-5p
- hsa-miR-34a-5p

microRNA set: protein secretion
